# FOXP4 (forkhead box P4)

Organism: Homo sapiens
Source: ChEA3 tissue library, all tissues
Content: genes co-expressed with the factor in samples of this tissue

Co-expressed genes (300):
LRP5 ATN1 TNRC18 CIC NCOR2 SCRIB ZMIZ2 INTS1 ATXN2L SCAF1 EPS8L2 RP11-958N24.1 ERF PRRC2A SLC2A4RG PRR12 SREBF1 PLXNB2 AGRN INPPL1 CDC42EP1 BAG6 LSR PKD1P1 SYMPK
PTPRF CEP170B TMEM94 CAMSAP3 CASKIN2 SRCAP PTPN23 FBRSL1 ZNF865 AKT1 ARFGAP1 DVL3 TMEM63B TESK1 CHPF CPSF1 ACTN4 RUSF1 ENTPD2 EPN1 TAOK2 VWA1 PCNX3 SYT8 KMT2B
RAI1 NHSL3 RRBP1 SF3A2 NUMA1 BCAR1 SRRM2 LLGL2 SACK1H PLXNB1 LZTS2 RP11-1212A22.1 MGRN1 FBRS REXO1 FGFR4 VAV2 HNRNPUL1 CARM1 TMEM259 AC005077.14 MOGS HCFC1 SLC4A2 STRN4
FBXL19 REPIN1 GAA INF2 BCAM CAPN15 PIK3R2 LAMA5 TAF1C BTBD2 SBF1 SAMD4B TSC2 AP3D1 RHPN1 MLLT1 EPHB3 PHRF1 COL27A1 ZC3H7B KHSRP PRKCSH PPP1R12C LENG8 ZDHHC8
CLUH SEPTIN9 MLLT6 MED25 ARHGAP35 PCYT2 HID1 DNM2 SEMA4G TMEM132A SLC12A7 ACIN1 MINK1 CHERP SH3GLB2 JUP BCL9L CNOT3 NECTIN2 B4GALNT4 ARHGEF16 CRACR2B LTBP3 CAPNS1 SIPA1L3
TMEM214 LMNTD2 SNRNP70 CDC42BPG DOT1L ZNF768 CX3CL1 MGAT4B PLCG1 PKP3 MTA1 MROH1 PLXNA3 PPP1R16A SF1 SETD1A KDELR1 PTBP1 CNOT12 POM121 SIX5 MYH14 FASN ANAPC2 TNK2
UPF1 ANKRD52 PKD1 EPHB4 RAVER1 SREBF2 LGALS3BP TRIM28 SEC16A SLC52A2 PTK7 FBXL6 SGSM2 LRFN4 SMPD4 CENPB DDR1 ITPR3 AKT1S1 FGFRL1 SLC39A7 NACC1 PPP6R1 OBSL1 PIEZO1
KDM5C IGSF9 CD151 PRRC2B BRPF3 SPATA20 SORBS3 TRAF7 ZSWIM8 U2AF2 ERBB3 WIZ CLPTM1 PTOV1 SLC12A4 RHBDF1 PGAP6 ESRP2 VARS1 GANAB PRAG1 ZNF444 SLC38A10 PRR36 HSF1
TRAF4 LMF2 KIAA2013 COL18A1 TCF3 PKD1P6 EIF4G1 GNB2 NFIC UBA1 MAZ POLRMT MAST2 IRAK1 ZNF598 SLC25A10 DAB2IP ACAP3 CDC42BPB SH2B1 ADAM15 ZNF777 RERE NPIPA1 OGFR
SLC26A1 CUL7 RTKN FBF1 ULK1 PTMS ELMO3 TBC1D10B SUPT6H RANGAP1 NELFB MAPK8IP3 PSMD3 CCDC183 TTYH3 MMP15 ATP13A1 DUSP9 SCAMP4 EVPL MAP1S TM9SF4 CSNK1G2 ANKRD11 SUPT5H
MST1P2 ZNF628 NHERF2 GSE1 PPDPF LASP1 PAK4 SYVN1 ABCD1 CLASRP DCAF15 SRF GRINA MYO1C NOMO1 PACS1 SPINDOC DOCK6 PLXNA1 DVL1 WDR6 TEAD3 GIPC1 CARD10 CABIN1
SKI PFKL PCGF2 GAS2L1 HDLBP DUS1L TLE2 CAPN1 ZNF316 SMG5 SIN3B PLXNB3 IGF2 WDR90 WDTC1 AP2A1 TBC1D9B SSH3 SMARCA4 MTCL2 PIP5K1C MUC6 MBD6 GAK ERGIC1
